Organism: Homo sapiens
Source: Harmonizome dataset GeneSigDB Published Gene Signatures
Set type: PubMedID
Association: gene-PubMedID associations by PubMedID of publication reporting gene signature
Measurement: association by data aggregation

Genes (29):
- SLC1A6 (solute carrier family 1 member 6)
- EXOC4 (exocyst complex component 4)
- PITX2 (paired like homeodomain 2)
- BTC (betacellulin)
- CD2 (CD2 molecule)
- GRB14 (growth factor receptor bound protein 14)
- COL1A2 (collagen type I alpha 2 chain)
- KLRB1 (killer cell lectin like receptor B1)
- DLK1 (delta like non-canonical Notch ligand 1)
- FGFR3 (fibroblast growth factor receptor 3)
- GRIP2 (glutamate receptor interacting protein 2)
- HRH2 (histamine receptor H2)
- ALOX5 (arachidonate 5-lipoxygenase)
- CD244 (CD244 molecule)
- COL5A2 (collagen type V alpha 2 chain)
- SHH (sonic hedgehog signaling molecule)
- NOTCH3 (notch receptor 3)
- GBX1 (gastrulation brain homeobox 1)
- GRIN2C (glutamate ionotropic receptor NMDA type subunit 2C)
- FZD2 (frizzled class receptor 2)
- FHL1 (four and a half LIM domains 1)
- EGF (epidermal growth factor)
- COL1A1 (collagen type I alpha 1 chain)
- LUM (lumican)
- LHX8 (LIM homeobox 8)
- GRM1 (glutamate metabotropic receptor 1)
- RAG1 (recombination activating 1)
- COL3A1 (collagen type III alpha 1 chain)
- HGF (hepatocyte growth factor)

Gene list: 16514666-Table2
Study: PMID:16514666
Link: http://genesigdb.org/genesigdb/signaturedetail.jsp?signatureId=16514666-Table2
